Bronchopulmonary Dysplasia
Homo sapiens, Enrichr library GeDiPNet 2023

Set type: genes associated with a disease
Resource: http://gedipnet.bicnirrh.res.in/

Genes (11):
- AGBL1 (AGBL carboxypeptidase 1)
- AGBL1-AS1 (AGBL1 antisense RNA 1)
- CTNNA3 (catenin alpha 3)
- DMD (dystrophin)
- IL1B (interleukin 1 beta)
- IL1RAPL1 (interleukin 1 receptor accessory protein like 1)
- MICOS10-NBL1 (MICOS10-NBL1 readthrough)
- NBL1 (NBL1, DAN family BMP antagonist)
- POSTN (periostin)
- SPOCK2 (SPARC (osteonectin), cwcv and kazal like domains proteoglycan 2)
- TXN (thioredoxin)
